GeneRIF Biological Term Annotations
Organism: Homo sapiens
Source: Harmonizome
Statements describing functions of genes distilled from biomedical publications

p0000001: CD38, IFNGR1, ZAP70
eukaryote: NDUFV3, SGO1
mis12: CENPC, MIS12, SKP1, SUGT1
  MIS12 kinetochore complex component.  (NCBI Entrez Gene Database, 79003)
pou2f1: IDE, IL1A, IL1B, PON1, POU2F1, SLC22A1
  POU class 2 homeobox 1. The OCT1 transcription factor was among the first identified members of the POU transcription factor family (summarized by Sturm et al., 1993 [PubMed 8314572]). Members of this family contain the POU domain, a 160-amino acid region necessary for DNA binding to the octameric sequence ATGCAAAT.[supplied by OMIM, Jul 2010] (NCBI Entrez Gene Database, 5451)
s408: CHEK1, CHEK2, CLDN1, LATS2, OCLN, TJP1
t3t4: ALOX15, CYP2E1, GSTM1, TMEM97
pix2: POC1A, POC1B
drb10701: HLA-A, HLA-B, HLA-DQA1, HLA-DQB1, HLA-DRB1
phylloquinone: SCARB1, UBIAD1, VKORC1
  A member of the class of phylloquinones that consists of 1,4-naphthoquinone having methyl and phytyl groups at positions 2 and 3 respectively. The parent of the class of phylloquinones. (Chemical Entities of Biological Interest Ontology, CHEBI_18067)
mek3: ACTN4, MAP2K3, MAPK14, MIR214
citron: CIT, HGS, KIF14, RANBP9
moc31: LGALS3, NEWENTRY
novobiocin: FKBP5, HIF1A, PAG1
mig7: MIG7, MMP2, TOX4
pih: AGT, ESR1, NOS3, SERPINE1
p0023: ALDH2, HLA-DRB1, MAPT
nonlymphocytic: BIRC7, MYC
transmissible: MAP2, MAPT, PRNP, SNCA
highwire: TSC1, TSC2
homeo: CCL25, CDX2, HGF, HOXA11, RAI1, YY1
quinidine: CYP2D6, KCNH2, ORM1
  A cinchona alkaloid consisting of cinchonine with the hydrogen at the 6-position of the quinoline ring substituted by methoxy. (Chemical Entities of Biological Interest Ontology, CHEBI_28593)
sst3: CORT, SSTR1, SSTR2, SSTR3, SSTR4, SSTR5
paip1eif3: EIF3A, PAIP1
il21r: IFNG, IL21, IL21R, PTH, SP1, WSB2
  Combining with interleukin-21 and transmitting the signal from one side of the membrane to the other to initiate a change in cell activity. (Gene Ontology, GO_0001532)
trichilemmal: CD34, DSG3
colic: ADRA1A, PDK4
pgis: NOS3, PTGIS, PTGS2, SOD1, VEGFA
shu: EFHD2, SWSAP1
p301s: FBXW7, KLF5, MAPT
pp32: ANP32A, CSNK2A1, ELAVL1, IFNB1, SET
